# mmu-miR-30b-5p

Organism: Mus musculus
Source: RegNetwork

Targets (1247):
2410004B18Rik, 4921524J17Rik, 9330159F19Rik, A530006G24Rik, Abat, Abcc4, Abcd2, Abi2, Abl1, Abl2, Acap2, Acp2, Actc1, Actl6a, Actn1, Actr1a, Acvr1, Acvr2a, Adam10, Adam11, Adam12, Adam19, Adam22, Adam9, Adamts3,
Adamts6, Adamts9, Adgra2, Adgra3, Adgrl3, Ado, Adra1d, Adra2a, Adra2b, Adrb1, Adrb2, Afap1l2, Aff4, Aggf1, Ago1, Ahcyl1, Ahnak, Aicda, Akap14, Alpk3, Amer1, Amotl1, Amotl2, Ankhd1, Ankra2,
Ankrd17, Ankrd52, Ankrd63, Ano4, Ano5, Ap2a1, Ap3s1, Ap4b1, Ap4e1, Apba1, Apcdd1, Arf4, Arfgef1, Arfip1, Arhgef3, Arhgef6, Arid1a, Arid3a, Arid4a, Arid4b, Arid5b, Ark2c, Arl4c, Arl6ip5, Arl6ip6,
Arl8b, Asah1, Asap1, Asb3, Ascc3, Atf1, Atg5, Atl2, Atp10d, Atp2a2, Atp2b1, Atp2b2, Atp6v0d1, Atp6v1c1, Atp8a1, Atp8b1, Atp8b2, Avl9, AW555464, Azin1, B3galnt2, B3gnt5, B4galt1, B4galt5, B4galt6,
Bach1, Bach2, Bahd1, Baz1a, Baz2b, BC003266, BC021891, BC030336, BC031353, BC037034, Bcl11a, Bcl11b, Bcl2, Bcl2l11, Bcl2l13, Bcl6, Bcl7c, Bcor, Bdnf, Bdp1, Bean1, Becn1, Bend3, Bltp3a, Bnc1,
Bnip3l, Bpifc, Braf, Brap, Brd1, Brd10, Brdt, Brwd1, Brwd3, Bsn, Btaf1, Btbd10, C9orf72, Ca10, Cacna1d, Cadm2, Cadps, Calb2, Calcr, Calu, Camk2d, Camk2n1, Camk2n2, Camta1, Cand1,
Capn5, Capn7, Capza1, Cars1, Cbfb, Cblb, Cbx2, Ccdc117, Ccdc120, Ccdc122, Ccdc160, Ccdc178, Ccdc43, Ccdc71l, Ccdc97, Ccndbp1, Ccne2, Ccnf, Ccnjl, Ccnk, Ccnt2, Cdc37l1, Cdca7, Cdh20, Cdk19,
Ceacam1, Cecr2, Celf1, Celf2, Celf3, Celf4, Celf5, Celsr3, Cep170, Cep350, Cep41, Cfl2, Chd1, Chd5, Chd7, Chd9, Chic1, Chka, Chl1, Chst1, Chst12, Chst2, Cib1, Cimap1b, Cldn19,
Clec14a, Clock, Cmpk2, Cnot6, Cnot9, Cnr1, Cnst, Cntd1, Cntn2, Cntn4, Cog2, Cog3, Col12a1, Col13a1, Col15a1, Col9a3, Cops7b, Coq3, Cpeb2, Cpeb3, Cpne5, Cpne8, Cpsf6, Cracd, Cracdl,
Crk, Crmp1, Crppa, Cry2, Csmd3, Csnk1a1, Csnk1g1, Csnk2a1, Ctdspl2, Cth, Cthrc1, Ctnnd2, Cul2, Cxcl17, Cyb5b, Cyp24a1, Cyria, Cysltr1, Dab1, Dach2, Dad1, Dag1, Dagla, Dazl, Dcaf11,
Dcbld1, Dcp2, Dcun1d3, Dcx, Ddah1, Ddit4, Ddx19b, Ddx4, Ddx46, Dennd10, Dennd2c, Dennd5b, Desi2, Det1, Dexi, Dgkz, Dhx30, Dhx40, Dio2, Dip2b, Dleu7, Dlg5, Dlgap1, Dlgap4, Dll4,
Dmd, Dnaaf19, Dnaaf6, Dnajc13, Dnm1l, Dnmt3a, Doc2a, Dock4, Dock7, Dolpp1, Dpy19l1, Dpysl2, Drd1, Dsc2, Dse, Dstyk, Dtna, E2f3, E2f6, E2f7, Eaf1, Ebf3, Eda, Edc3, Edem3,
Ednra, Ednrb, Eea1, Eed, Efna3, Efr3a, Ehbp1, Eif1ad7, Eif4a2, Eif5a2, Elavl2, Elavl4, Elfn2, Ell, Ell2, Elmod2, Elovl5, Eml1, Eml4, Eno2, Epb41, Epb41l3, Epb41l4b, Epc1, Epc2,
Epg5, Ephb2, Erc2, Erlin1, Esco1, Esrrg, Etaa1, Etl4, Eva1c, Exo5, Exoc4, Exoc6, Extl2, Eya2, Fa2h, Faf2, Fam110b, Fam131b, Fam13a, Fam13c, Fam199x, Fam43a, Fam91a1, Fank1, Fap,
Fas, Fastkd3, Fbxl20, Fbxo28, Fbxo32, Fbxo34, Fbxo42, Fbxo45, Fbxw2, Fcho2, Fgd4, Fgd6, Fgf20, Fhip2a, Fhod3, Fign, Fkbp14, Fkbp3, Fli1, Flvcr1, Flvcr2, Fnbp1, Fndc3a, Fndc3b, Fnip2,
Fosl2, Foxa1, Foxb1, Foxd1, Foxg1, Foxn2, Foxo3, Foxp4, Frem2, Frk, Frmd4a, Frmd6, Frmpd1, Frmpd4, Fryl, Frzb, Fst, Fubp1, Fubp3, Fxr1, Fyn, Fzd2, Gabra5, Gabrb1, Gadd45gip1,
Galnt1, Galnt2, Galnt3, Galnt7, Galr1, Garre1, Gas2, Gatm, Gclc, Gcnt2, Gda, Gdnf, Gfpt2, Gigyf1, Gigyf2, Gja1, Gjc2, Glcci1, Glce, Gldc, Gli2, Gm815, Gmeb1, Gmeb2, Gmnc,
Gna13, Gnai1, Gnai2, Gnao1, Gnaq, Gnpda1, Golga1, Golga4, Golm2, Got2, Gpcpd1, Gper1, Gpm6b, Gpr157, Gpr45, Gpr63, Gprc5c, Gpt2, Gramd2a, Grb10, Grhl2, Gria2, Grm3, Grm5, Gskip,
Gtf2a1, Gtf2e2, Gtf2h1, Gxylt1, Gzf1, Haus4, Hbs1l, Hdac3, Hdac9, Hectd2, Hecw1, Herc2, Hic2, Hipk1, Hlf, Hlx, Hmgb3, Hnrnpa3, Hnrnpm, Hnrnpul2, Hoxa1, Hoxa11, Hoxb4, Hoxb8, Hspa5,
Htr4, Htra1, Hycc1, Hycc2, Ide, Idh1, Ier5, Iffo2, Ifi213, Ifnar2, Igf1r, Igf2r, Igsf1, Igsf3, Ikzf2, Il1a, Il2, Impact, Ino80d, Insig2, Insyn2a, Ip6k3, Ipmk, Irf2bpl, Irf4,
Irs1, Irs4, Irx4, Itfg1, Itga8, Itga9, Itgb3, Itpk1, Itsn1, Ivns1abp, Jade2, Jak1, Jakmip2, Jarid2, Jdp2, Josd1, Jph4, Kalrn, Katnbl1, Kcna4, Kcnc2, Kcnmb2, Kctd3, Kctd5, Kctd7,
Kctd8, Kctd9, Kdm3a, Khnyn, Kif16b, Kif21b, Kif5b, Klf10, Klf12, Klf14, Klf8, Klf9, Klhdc1, Klhl15, Klhl20, Klhl41, Kmt2a, Kmt2c, Kpna3, Kpna6, Kras, Kremen1, Lactb, Large1, Larp4,
Lats2, Lclat1, Lcorl, Ldhb, Lepr, Lgi1, Lhx8, Lhx9, Lifr, Limch1, Lin28a, Lin28b, Lin7c, Lmbr1l, Lnpk, Lonrf1, Lox, Lpar3, Lpgat1, Lrch2, Lrch3, Lrfn2, Lrrc15, Lrrc17, Lrrc28,
Lrrc36, Lrrc40, Lrrc58, Lrrc8d, Lrrfip2, Lrrk2, M1ap, Mab21l1, Maf, Mafg, Magi2, Magi3, Maml1, Man1a2, Man1b1, Map2, Map2k4, Map3k1, Map3k12, Map3k13, Map3k5, Mapk8, Mapre1, Marchf1, Marchf4,
Marchf6, Marcks, Mark3, Mast4, Mat2a, Matr3, Mbnl1, Mbnl2, Mbnl3, Mboat1, Mbtps2, Mcf2l, Me1, Mecp2, Med12l, Meis2, Mettl3, Mex3b, Mex3c, Mfhas1, Mfsd11, Mfsd6, Mia2, Mical1, Mical2,
Mier2, Mier3, Miga1, Miip, Mims2, Mitd1, Mkrn3, Mlxip, Mmd, Mnt, Mobp, Mov10, Mrtfb, Msi2, Mta1, Mtdh, Mtfr1, Mthfd1l, Mttp, Mybl2, Myh10, Myh11, Myo5a, Myo9b, Mzt1,
Naa38, Nacc2, Nadk, Nagpa, Nalf1, Nanos1, Nap1l3, Nap1l5, Nav1, Nav3, Ncald, Ncam1, Nck2, Ncor2, Ncs1, Ndel1, Necap1, Nedd4, Nedd4l, Nefl, Negr1, Nell2, Neurod1, Neurod6, Nf1,
Nfat5, Nfatc3, Nfia, Nfib, Nfyb, Ngdn, Nhlh2, Nhsl1, Nhsl3, Nid1, Nipal1, Nkain2, Nkrf, Nkx2-2, Nlgn1, Nol4l, Nop9, Notch1, Nova1, Npr3, Nr2f2, Nr3c1, Nr3c2, Nr6a1, Nrbf2,
Nrbp1, Nrep, Nrip1, Nrk, Nrp2, Nrxn3, Nsd1, Nsg1, Nt5e, Ntng1, Nuak1, Nudt16l1, Nufip2, Nup58, Nus1, Ocln, Odz2, Odz3, Omg, Onecut2, Orc2, Osbpl8, Ott, Otud4, Oxtr,
P2ry4, P4ha1, P4ha2, Pafah1b2, Pak5, Pakap, Pank3, Papola, Pappa2, Parp16, Pawr, Pax3, Pbrm1, Pcdh10, Pcdh17, Pcdh19, Pcdh20, Pcdhb22, Pcgf5, Pcnx2, Pdcd10, Pdcd5, Pdcl, Pde7a, Pdgfrb,
Pdss1, Peak1, Peli1, Peli2, Per2, Pex3, Pfdn5, Pfn2, Pgcka1, Pggt1b, Pgm2, Pheta1, Phf13, Phf20, Phf6, Phip, Phtf2, Picalm, Piezo2, Piga, Pik3cd, Pik3r2, Pip4k2a, Pip4k2b, Pip5k1b,
Pitpnc1, Pitpnm2, Pknox2, Plagl2, Plch1, Plcxd3, Plekha1, Plekhm3, Plekho2, Plgrkt, Plppr4, Pls1, Pls3, Plxna2, Plxnc1, Pnisr, Pnkd, Pnn, Pnpla8, Polr3e, Polr3g, Pon2, Pou4f2, Ppa1, Ppargc1a,
Ppargc1b, Ppfia2, Ppid, Ppip5k2, Ppp1r12a, Ppp1r13l, Ppp1r14c, Ppp1r9a, Ppp2r1b, Ppp3ca, Ppp3cb, Ppp3r1, Ppp4r4, Pptc7, Pramel13, Prdm1, Prickle1, Prkaa2, Prkra, Prlr, Proser1, Prrt2, Prrx1, Prtg, Prune2,
Psd3, Psen2, Psmd7, Psme3, Ptbp2, Ptbp3, Ptgfr, Ptgfrn, Ptp4a1, Ptpn13, Ptpn2, Ptpn21, Ptprd, Ptprz1, Pum1, Pus10, Pxn, Qdpr, Qki, R3hdm1, Rab11a, Rab15, Rab23, Rab27b, Rab32,
Rab38, Rab40b, Rab5if, Rab8a, Rabgap1l, Rabl6, Rad23b, Rad54l, Rai14, Ranbp10, Ranbp9, Rap1b, Rap2a, Rap2c, Rapgef2, Rapgef4, Rarb, Rarg, Rasa1, Rasa2, Rasal2, Rasd1, Rasgef1a, Rasgef1b, Rassf10,
Rbfox1, Rbm15, Rbm28, Rbsn, Rc3h2, Reep1, Reep3, Rev1, Rev3l, Rfx2, Rfx6, Rfx7, Rgcc, Rgl2, Rgs2, Rgs8, Rhebl1, Rimbp2, Rimklb, Rlf, Rlim, Rmnd5a, Rnd3, Rnf122, Rnf138,
Rnf152, Rnf157, Rnf169, Rnf2, Rnf220, Rnf44, Rnmt, Rock2, Rpgrip1l, Rpia, Rpn2, Rprd2, Rps15a, Rps6ka2, Rps6ka5, Rrad, Rras2, Rtl6, Rubcnl, Rundc3b, Runx1, Runx2, Rwdd4a, S100a10, Sack1f,
Sall4, Samd4, Samd8, Samtor, Sap30, Satb2, Sbf1, Sbk1, Scamp1, Scara5, Scml2, Scn1a, Scn2a, Scn3a, Scn8a, Scn9a, Scyl3, Sdad1, Sec14l2, Sec23a, Sec23b, Sec24a, Sec24d, Sec61a2, Sec62,
Sel1l, Sel1l3, Selenoi, Sema3a, Sema6b, Sema6d, Sema7a, Septin7, Septin8, Serpine1, Setd1b, Setd3, Setd5, Setd7, Sgcb, Sgk3, Sh2b3, Sh3rf1, Shoc2, Siah2, Sik3, Sirt1, Six1, Six4, Skida1,
Skil, Skp2, Slain1, Slc10a7, Slc12a6, Slc1a2, Slc25a14, Slc30a3, Slc30a4, Slc35a3, Slc35a5, Slc35d3, Slc35f1, Slc35f3, Slc35f4, Slc36a1, Slc38a2, Slc38a4, Slc38a7, Slc39a10, Slc39a11, Slc41a2, Slc4a7, Slc5a11, Slc5a3,
Slc6a15, Slc6a6, Slc6a9, Slc7a10, Slc7a11, Slc7a6, Slco5a1, Smad1, Smap1, Smarcc2, Smarcd2, Smim14, Snai1, Snai2, Snx16, Snx18, Snx2, Snx27, Snx30, Snx33, Snx6, Sobp, Socs1, Socs3, Socs6,
Son, Sorcs3, Sos1, Sox12, Sox9, Sp4, Spast, Spcs3, Spen, Spin4, Spock3, Sptssb, Spty2d1, Srgap3, Srsf10, Srsf7, Ssbp2, Ssx2ip, St8sia4, Stac, Stag1, Stag2, Stat3, Stc1, Stim2,
Stk35, Stk39, Stox2, Strip1, Stx2, Stxbp5, Stxbp6, Sucla2, Susd6, Sv2b, Swt1, Syn2, Syngr3, Synm, Sypl1, Tab3, Taok1, Tasp1, Tbc1d10b, Tbc1d15, Tbc1d5, Tbl1xr1, Tbpl1, Tbx22, Tcf4,
Tcf7, Tcfl5, Tcp11l1, Tcp11l2, Tdg, Tent2, Tent4b, Terb2, Tet1, Tex13b, Tex14, Tex2, Tgfbr1, Tia1, Timp2, Timp3, Tlcd4, Tll1, Tll2, Tm6sf1, Tm9sf3, Tmcc1, Tmed2, Tmeff1, Tmem121,
Tmem161a, Tmem161b, Tmem170, Tmem181a, Tmem33, Tmem62, Tmem87a, Tmod2, Tmod3, Tmub2, Tnfaip8l3, Tnik, Tnrc6a, Tnrc6b, Tnrc6c, Tnxb, Tomm5, Tor1b, Tpm4, Trappc3, Trim24, Trim33, Trim36, Trio, Trip12,
Trp53inp1, Trpc4, Trpm4, Trpm7, Trps1, Tsc22d2, Tsga10, Tshb, Tspan2, Tspan32, Tspan33, Ttbk1, Ttc14, Ttc39a, Ttll7, Tubgcp3, Tulp4, Tusc3, Tvp23b, Twf1, Txlnb, Ube2d2a, Ube2d3, Ube2i, Ube2j1,
Ube2o, Ube2ql1, Ube2r2, Ube2t, Ube2v2, Ube3c, Ubn1, Ubn2, Ugt8a, Unc5c, Unkl, Upf2, Urm1, Usp14, Usp2, Usp45, Usp47, Usp48, Usp49, Utp18, Vamp3, Vapa, Vat1, Vat1l, Vcp,
Vdac1, Vezt, Vim, Vip, Vkorc1l1, Vopp1, Vps26b, Vps33a, Vps35, Washc4, Wasl, Wbp1l, Wdr44, Wdr7, Wdr82, Wipf1, Wtip, Wwtr1, Xkr4, Xlr, Xpo1, Xpr1, Yaf2, Ybx3, Yod1,
Ypel2, Ypel5, Ythdc1, Ythdf3, Ywhag, Ywhaz, Zbtb10, Zbtb18, Zbtb34, Zbtb39, Zbtb41, Zbtb44, Zbtb7a, Zc3h6, Zcchc14, Zcchc2, Zcchc24, Zdhhc17, Zdhhc20, Zdhhc21, Zeb2, Zfc3h1, Zfhx3, Zfp106, Zfp143,
Zfp148, Zfp174, Zfp275, Zfp280b, Zfp36l1, Zfp36l2, Zfp420, Zfp507, Zfp518a, Zfp521, Zfp608, Zfp644, Zfp704, Zfp706, Zfp711, Zfp746, Zfx, Zfyve26, Zic2, Zic4, Znrf1, Zswim5
